Disease: cone-rod dystrophy 12
Species: Mus musculus
Database: Alliance of Genome Resources disease annotations
Description: A cone-rod dystrophy that has material basis in homozygous or heterozygous mutation in the PROM1 gene on chromosome 4p15.
Identifier: DOID:0111019
Synonyms: CORD12
Parent terms: is a cone-rod dystrophy
Evidence codes: IEA electronic annotation

Associated genes (1):
- Prom1 (prominin 1): implicated via orthology, IEA based on PROM1 (Hsa)
